Organism: Homo sapiens
Source: Harmonizome dataset DISEASES Text-mining Gene-Disease Association Evidence Scores
Set type: disease
Association: gene-disease associations from automated text-mining of biomedical literature
Measurement: association by text-mining

Genes (24):
CDK5RAP1, SH2D1A, AQP5, HES5, PTGDR2, IGHV4-39, IL21, SMUG1, CXCR5, IGHV5-51, AICDA, CD4, FASLG, PTGDS, TBX21, GATA3, CXCR3, GZMB, CD79A, BCL6, PRF1, GLB1, CD40LG, CD40

Set: mikulicz disease
